GO term: mechanosensitive monoatomic ion channel activity
Species: Dictyostelium discoideum
Database: Gene Ontology annotations
Description: Enables the transmembrane transfer of an monoatomic ion by a channel that opens in response to a mechanical stress.
Identifier: GO:0008381
Synonyms: mechanically gated channel activity; mechanically-gated channel activity; mechanically-gated ion channel activity
Parent terms: is a monoatomic ion channel activity; is a gated channel activity
Child terms with annotated genes: mechanosensitive monoatomic cation channel activity (1)
Aspect: molecular function
Evidence codes: IBA biological aspect of ancestor; IEA electronic annotation

Genes annotated directly (2):
- DDB_G0282801 (involucrin repeat-containing protein): enables, IEA
- DDB_G0277253 (MS ion channel domain-containing protein): enables, IBA; IEA
